# TG(18:1(11Z)/18:1(11Z)/22:1(13Z))

Organism: Homo sapiens
Source: Harmonizome dataset HMDB Metabolites of Enzymes
Set type: metabolite
Association: protein-metabolite associations by manual literature curation
Measurement: association by literature curation

Genes (34):
APOC3, PNLIPRP2, LIPE, MOGAT3, CETP, MOGAT2, MOGAT1, LIPG, APOE, LIPC, PNLIPRP1, CPT1B, LIPA, PLB1, PNLIP, LIPF, APOA4, MGLL, PNPLA3, APOB, DGAT1, MTTP, LPL, SLC27A1, PNPLA4,
CPT1A, APOA1, CD36, CPT2, CES1, APOA5, CEL, DGAT2, P4HB

Link: http://www.hmdb.ca/metabolites/HMDB49265
